Organism: Homo sapiens
Source: ChIP-Atlas target genes
Method: ChIP-seq peaks within 5 kb of the transcription start site, averaged over public experiments; at most 1,000 genes are listed

Genes ranked by mean peak score (1000):
RPEL1 MAN2B2 GALR1 NTN5 TTYH1 PLEC MTRNR2L2 MSH3 DHFR PARP10 FSCN2 DUX4 OSGIN1 FRG2 SLC22A11 SPAAR SPATC1L OPRL1 GTPBP6 LOC102724652 CRYAA PWWP2B PCBP3 MTRNR2L8 EPN1
TNFRSF6B CACNA1I SLC22A7 MTRNR2L1 FRG2C TMEM114 BRMS1 B4GAT1 CLCN3 ADSS1 COL23A1 MYEOV SACM1L TMSB10 LUC7L2 FMC1-LUC7L2 FMC1 KNL1 DPP9 PLXDC1 CYP4F11 LINGO1 PKP3 CAMK2B POLG
CFAP418 RPS21 PHKG2 PHF23 GABARAP TRIM7 HSPA6 SURF4 POLR3E GSTA4 HMOX1 ACTRT2 JPH3 SERPINA12 LRRC56 HRAS BCAR3 PTPA CRAT PRMT5 DCT FCMR BORCS6 ERRFI1 RASD2
ILF2 MREG RPS2 NDUFB10 MRAP VMA22 SNX16 ADPRHL1 SRCAP LOC730183 HES7 ALOXE3 CPNE7 IPCEF1 TNFRSF12A THOC6 HCFC1R1 SHF IER3 FLOT1 DNAJB4 PPP6R3 RASGRP3 LPA NXPH4
TMEM248 YY1 C1QTNF7 TAS1R2 TNK2 LRRC24 H4C8 CABP5 SIRT4 FBXO11 H4C11 H4C12 NUFIP2 HOXB2 ARHGDIA ANK1 TUBB4B CIMIP2A RS1 PPEF1 IRF7 RNASE4 NME3 MRPS34 EME2
ANG HMGN4 POTEJ BSND C2CD2 MRPL53 H4C3 H1-6 KISS1 STX10 IER2 PURA CCDC68 H4C5 FBXO30 AGRN TAS1R3 CPTP RGL2 H2BC5 H1-4 GCGR RAB40C H4C6 FAM89B
RGPD2 RGPD1 NOP53 RPS11 GAPDH SEL1L3 CLDN6 LKAAEAR1 COL1A2 H2BC8 H2AC8 WDR74 GAS6 DCAF8 PIP4P2 CLDN3 FLNA ACTB H2BC4 H2AC6 H4C15 H4C14 H2BC21 H2AC21 H2AC20
FTL NME7 BLZF1 PRMT2 DOCK9 NPEPL1 KRTAP2-1 RAB11A RRP1 INTS11 SIX5 MRPS18B MYNN ACTRT3 YBX3 HOXA1 HCN2 SERPINB9 PHOX2A CEBPD NID2 H3C15 H3C14 H2AC19 H2AC18
MXRA8 FBXO31 LGR6 TXNRD1 SETDB2 CAB39L ZNF281 RASA3 H3C13 H2BC18 ZRANB1 NCOA7 BRMS1L NSD1 POLDIP3 EHBP1L1 DAZL LGR4 RPL10 RASSF7 LMNTD2 GLS PIGQ NHLRC4 TMEM259
CNN2 MBIP TUBB NLK ZFP36L2 NPM3 FGF8 GCLM TLE4 ZNRD2 CBL TPI1 SPSB2 NUP153 UCN3 CDK19 AMD1 H4C4 CCN2 MAP4K2 H4C13 H3C11 ADGRG1 SPCS3 MC1R
CCDC200 N4BP2 MIB2 C12orf57 FUBP1 PHLDB1 TOB1 NDUFS7 RND3 LTA4H ATF4 GSDMD HNF4A RAB1B ARHGAP39 TFDP1 USP7 SNX32 ZNF366 RECQL4 LRRC14 ITGAE PHLDA1 MYCBP2 KRTAP4-6
KRTAP2-4 GP6 ARRB1 SPEG ARHGAP29 KHK IER5L H2BC12 H2AC12 PTPN2 TLCD5 H4C16 H2AJ RSRP1 VASP KRTAP2-3 KRTAP2-2 ARID1B H3C6 DCTD JUNB BRAF ANGPT2 LASP1 NAT10
MAT2A PCGF2 ZBTB4 SLC35G6 POLR2A ZNF605 POTEI SSTR1 AJM1 VIM THOC3 NR2F2 H3C2 THG1L PTPN6 TRA2B LYPD8 LOC101928841 ANKLE2 COL6A2 TMEM132B ZNF469 H1-2 CARS2 IFITM3
SLC2A14 CIRBP GLIS2 OR1F1 RPL36 CALD1 HIC1 LPAR6 ERICH1 CBARP ADGRE1 ZFP36 RNF24 H4C2 LGALS1 CP ATP12A PDAP1 MED16 BUD31 TMEM107 ZNF503 VPS37A CNOT7 C8orf82
CDC50A SLC38A2 DTNA CENPW CASQ1 PPAT PCDHA12 PAICS FAM153B STXBP2 H1-3 CD7 VPS28 PPP6R2 SCGB1C2 SBK2 EIF2AK3 PDCD6 ECSIT PLEKHN1 PGBD2 ABR SELENOM GRK1 UBE2K
NGFR CSDE1 LOC100996750 KRTAP4-7 CALM2 SLC27A3 POTEB LIAT1 POU4F2 CBLL1 RFX3 ITGB5 TRIM37 JUND ZACN MAFB UBE2QL1 CD36 COL1A1 CNOT1 MLF2 GJB3 GADD45B GMPPB AMIGO3
PHF21A TRMO ITFG2 JUN DNAJB8 COL9A3 ADM RASGRF1 ZNF565 TBX2 RTP5 MEOX2 WHR1 DXO TGM2 SCAND3 RIMBP2 IRF2BPL AXL POTEH RNF182 TRAF3IP3 PRRT2 PAGR1 ABCA7
SMARCC2 VNN3P TRPV2 TNFAIP8 STAMBPL1 PDE6B GMNN TRAF3 RHOB SLC17A9 SAMD14 KDF1 SPARC H2BC11 H2AC11 GATA6 CEBPB SLC19A1 PDE4DIP NEU2 ANAPC5 CIC PHYH DDAH1 CCN1
PRLH GDF1 GARIN5B DCXR CERS1 FECH ZBTB38 DNAJA1 CXXC5 APTX RNASET2 GUCA2A MRPL45 LOXL2 MAP3K7CL NPY4R IL11RA SBNO2 BAIAP3 RNF223 NINJ2 SIPA1 SCAMP3 RANBP2 DYNLRB1
TMEM204 CD226 GABARAPL1 CUL5 SMU1 H2AC4 PLOD2 IFITM2 IFITM1 CTDP1 POLR2J3 TLCD1 NEK8 EVA1B UBE4A GCNT2 ZNF16 LIME1 ADRA1D MN1 FOXF2 DDX3X SCRIB PCBP1 ZNF668
BACH1 THNSL1 TACC1 MRPL12 ARF4 WDR13 CDKN1A OAZ1 MIER1 DNAI4 TTC9B TPD52L2 SOWAHA H3-7 GSPT1 CCER2 ABHD16B INHBA H1-5 KICS2 DARS1 ADK CNDP2 IFITM10 IFI6
SRSF10 SLC6A6 LTK PFDN5 MYG1 MPDU1 LOC100996842 CD68 ZNF583 SERPINH1 POTEB3 WDR89 TCEA3 CCDC89 NR2F1 H2AC16 ZNF331 NOTCH3 HMGA2 ZNF839 HSPA5 DVL1 TOR4A THUMPD1 MMEL1
PLAU PDE4A HLA-B KRTAP4-12 CD5 BRSK2 MAP3K5 RPH3A PRKRIP1 MACC1 ERCC6L2 RING1 NRAS MT2A IFI44L FZD2 TMEM158 NFE2L2 GARIN5A EMC10 C3orf62 SCO2 GEMIN4 FITM2 WDR55
ANKRD33B TRPC3 RABL2A NQO2 LAGE3 H3C3 H2BC3 WNT7B KTI12 DDI2 ANO10 ADGRE3 ABHD5 FSCN1 THAP1 RNF220 ZIC2 NHERF2 SLC71A1 MCL1 TXNIP SMIM3 KRT1 PEX39 SLC9A9
KRTAP4-11 ALOX5AP TMEM18 TUBGCP6 TRIM8 SSH1 SLC9D1 S100A5 S100A4 S100A3 DCUN1D2 TMEM119 S100A6 KRTAP5-7 BCL2L14 SLC36A2 PHTF1 IGFBP5 COL6A1 OTOF LOC100130520 CD300H ZNHIT2 ZNF34 TMEM125
S100A13 RPL8 FAU CHTOP PVALEF PGS1 LMTK1 THAP7 CCN4 STK31 RASGEF1C MUC1 PHC3 ZNG1E ZNG1C TMEM275 NRN1 LRP11 DLX6 CHEK1 C1QTNF8 ZNF71 UIMC1 RGPD8 RGPD6
RGPD5 LARP1B CDH11 TBC1D1 CITED2 ADAP1 SLC5A9 MTHFS CD28 TAF10 NRIP3 ZNF385B KIAA1958 HSDL2-AS1 PSMA3 ZBTB22 TAPBP H2BC15 H2AC15 HRCT1 FOXF1 ZNF146 LY6L IMPDH2 OLFM1
HSP90AB1 DUSP6 HAGH FBXL14 FAHD1 HES4 ACADVL PTPRU LRCH1 HNRNPUL1 PXK THAP4 SPSB3 ZNF383 RBP5 METTL26 CLSTN3 FAM161A DUSP1 B3GAT1 GPR183 DNAJC24 DCDC1 CEP135 PLPPR2
KLF7 CGB8 CGB5 ZNF316 WRAP73 FRMD1 ACY3 RBM15B F3 FIBP EIF5 CCDC85B PKN1 DERL1 ADGRD1 ADCY6 SF3B5 MSR1 ONECUT1 KLHL27 TNFSF4 SHTN1 GPX4 TBC1D17 DVL2
AKT1S1 RAB7B PHF19 ACTR1B ZFP1 TAX1BP1 PAQR9 MINPP1 SPEM1 ORMDL3 MICAL2 ITSN1 CRYZL1 UBE2D3 LGI4 EBPL BMPR1A MAP2K7 CCDC80 SRSF3 NXF1 LEPROTL1 HPCAL1 ZNF687 SLC4A8
PDXDC1 MRO MELTF JAKMIP3 H3C8 H2BC10 GALNT6 CCNP SLC16A7 PYGO2 LOC101928120 CDRT4 ST3GAL4 SDSL MPC2 DCAF6 TRIM55 MAK16 GRINA FYN TYRP1 SRSF7 SLC39A10 SBNO1 AFDN
TAL1 PTGER4 PPME1 PIWIL2 DDIT4 C2CD3 PTMS CCNDBP1 TIA1 TES TANK RANGRF MYOM1 CD70 NPC1L1 CHST2 CCNL1 VDAC2 UBE2Q2 SNCAIP SH2B3 JMJD7-PLA2G4B JMJD7 FIBIN DIO1
SETD9 PLPP5 COL6A3 BFSP1 ANKRD28 TAMM41 RSPH3 LRIG3 CYB5R3 CEP85L TH SLC35F2 PANK4 MYL6 H3C4 H2BC7 H2AC7 GLRX FAM111A PODNL1 MYO1F UTRN ISOC2 GOLGA6L4 SIK3
IL21R TOP6BL RCAN1 PDCL MMADHC BCAR1 VPS45 YAE1 PRELID2 NHLRC1 CYCS CRY1 COX18 SLC25A26 PTX3 PIM3 MVK H2AX GALR2 CLU CBY3 HM13 CGB2 CGB1 AUTS2
YBEY NFIC MCM3AP KDM4B H4C7 H3C7 H2BC9 BMP2 WDR6 VPS26B SLC45A2 NCAPD3 HNRNPH2 CMTM2 ARL8B AFAP1 YIPF5 SMARCE1 KCTD16 IMP3 FDX2 SRSF1 HEXIM1 ZSCAN22 PCDH18
MAP3K4 YJU2B POLR3B PLD6 MTO1 INO80 IFNAR1 HMGCLL1 VCF1 ZMYND11 XRCC6 COXFA4 DESI1 ADAMTS10 ZNF48 SERINC4 SEPTIN1 RELCH PIGN NFATC2 NCOA4 MYL11 HYPK FBXO32 STK38L
MAP1B U2AF2 S100A2 MAP10 GPN2 BRD2 SLC36A1 MUC6 PAF1 EMP1 USH1C TNFSF12-TNFSF13 TNFSF12 SPTBN4 OTOG MNS1 BLVRB ZCWPW2 RNH1 NDUFAF2 KBTBD7 FGF11 ERCC8 COG1 CHRNB1
AZI2 RARG KIF3C GPR137 DBNDD1 SF3B6 RAB3GAP1 PTPN23 MORF4L1 FAM228B DMBX1 CLDN12 CABIN1 VPS37B TMEM255B SLC25A21 SH2D7 KGD4 HUS1B GNG8 GALNT15 EPRS1 ZNF891 ZNF10 URGCP-MRPS24
URGCP TSKU SHANK3 RAB33B NDUFB4 UBE2M SLC48A1 RWDD1 PHF10 HOXA9 CHMP2A CBX4 NOG MGLL TMEM88 SUN1 SDHD PSD NFX1 NAA38 FBXL15 EEF1A1 CYB5D1 CKS2 ATP5MC2
PHACTR4 HEMK2 FBXL3 ZNF688 STXBP3 RIN3 GPR87 CCL2 ZNF566 TNFRSF8 SCN4A PTP4A1 PFKP TMEM168 PGAP6 PCDHA13 OR1K1 NUDT15 MIDEAS IL13RA2 HMGCR GADD45A TPCN1 TMEM243 SCFD1

Factor: HIRA (histone cell cycle regulator)
